# alpha-tubulin acetylation

Organism: Danio rerio
Source: Gene Ontology annotations
Aspect: biological process
Evidence codes: IMP mutant phenotype; ISS sequence or structural similarity

The addition of an acetyl group to the lysine 40 residue of alpha-tubulin.

Genes annotated directly (1):
- atat1 (alpha tubulin acetyltransferase 1): acts upstream of or within, IMP PMID:20829795 | involved in, ISS

Identifier: GO:0071929
Parent terms: is a internal peptidyl-lysine acetylation
